PMC9087946-12916 2022 2362 MOESM1 ESM.docx-0-BRAF BRAF
Homo sapiens, Enrichr library Rummagene kinases

Study: PMC9087946
Set type: gene sets mined from supplementary tables of open-access papers
Resource: https://rummagene.com/

Genes (11):
- PPARG (peroxisome proliferator activated receptor gamma)
- FGFR3 (fibroblast growth factor receptor 3)
- IDH1 (isocitrate dehydrogenase (NADP(+)) 1)
- MYB (MYB proto-oncogene, transcription factor)
- MAP2K1 (mitogen-activated protein kinase kinase 1)
- ESRRA (estrogen related receptor alpha)
- NTRK3 (neurotrophic receptor tyrosine kinase 3)
- TCF12 (transcription factor 12)
- YWHAE (tyrosine 3-monooxygenase/tryptophan 5-monooxygenase activation protein epsilon)
- CTNNB1 (catenin beta 1)
- RET (ret proto-oncogene)
